Organism: Homo sapiens
Source: Human Phenotype Ontology gene annotations

Genes with this phenotype in their diseases (1):
- SCN4A (sodium voltage-gated channel alpha subunit 4): Paramyotonia congenita of Von Eulenburg (ORPHA:684, frequent)

Phenotype: Facial muscle hypertrophy
Hypertrophy of one or more muscles innervated by the facial nerve (the seventh cranial nerve).
Identifier: HP:0012892
Synonyms: Increased size of facial muscles; Large facial muscles
Parent terms: is a Abnormality of facial musculature; is a Skeletal muscle hypertrophy
